Organism: Homo sapiens
Source: Enrichr library Rare Diseases AutoRIF Gene Lists
Set type: genes associated with a disease
Resource: https://amp.pharm.mssm.edu/geneshot/

Genes (9):
VIM BOLL HP OPA1 MYC MTRFR NUCLEOLIN OPA3 C19orf12

Gene list: Behr syndrome
